Therapeutic Target Database, clinical trial target

Drugs by highest clinical status
Phase 2: PELITREXOL (inhibitor)
Phase 1: LY309887 (inhibitor)
Investigative: 10-Formyl-5,8,10-Trideazafolic Acid (inhibitor); Glycinamide Ribonucleotide (inhibitor); (10r)-10-Formyl-5,8,10-Trideazafolic Acid (inhibitor); 10-trifluoroacetyl-DDACTHF (inhibitor); Dideazaacyclotetrahydrofolic acid (inhibitor); 10-CF3C(OH)2-DDACTHF (inhibitor); Dideazafolate (inhibitor)

Function: A trifunctional polypeptide. Has Phosphoribosylamineglycine ligase, Phosphoribosylglycinamide formyltransferase, AIR synthetase (FGAM cyclase) activity which is required for de novo purine biosynthesis.
Class: Carbon-nitrogen ligase
Synonyms: Trifunctional purine biosynthetic protein adenosine-3; PRGS; PGFT
Gene: GART
Target: Glycinamide ribonucleotide formyltransferase (GART)
